Organism: Caenorhabditis elegans
Source: Gene Ontology annotations
Aspect: molecular function
Evidence codes: IDA direct assay

Genes annotated directly (1):
- daf-12 (Nuclear hormone receptor HR3;Nuclear hormone receptor family member daf-12): enables, IDA PMID:16529801

GO term: (25S)-Delta(7)-dafachronate binding
Binding to (25S)-Delta(7)-dafachronate.
Identifier: GO:1902052
Parent terms: is a carboxylic acid binding; is a steroid hormone binding
